Disease: hereditary spastic paraplegia 46
Species: Rattus norvegicus
Database: Rat Genome Database disease ontology annotations
Description: A hereditary spastic paraplegia that has material basis in mutation in the GBA2 gene on chromosome 9p.
Identifier: DOID:0110798
Synonyms: autosomal recessive spastic paraplegia 46; autosomal recessive spastic paraplegia type 46; GBA2-RELATED CONDITION; SPG46
Parent terms: is a autosomal recessive disease; is a hereditary spastic paraplegia
Evidence codes: ISO sequence orthology

Genes annotated directly (1):
- Gba2 (glucosylceramidase beta 2): ISO from OMIM; ISO from ClinVar PMID:16199547
